GO0017127 cholesterol transporter activity
Homo sapiens, miEAA, miRWalk GO mature

microRNAs (9):
hsa-miR-27a-3p, hsa-miR-124-3p, hsa-miR-758-3p, hsa-miR-335-5p, hsa-miR-33b-5p, hsa-miR-26a-5p, hsa-miR-26b-5p, hsa-miR-19a-3p, hsa-miR-33a-5p
